microRNA set: schizophrenia
Species: Mus musculus
Database: miEAA, MNDR mature

microRNAs (1):
- mmu-miR-137-3p
